# Microtubule minus-end

Organism: Homo sapiens
Source: Enrichr library Jensen COMPARTMENTS
Set type: proteins located in a subcellular compartment
Resource: http://compartments.jensenlab.org/

Genes (71):
ZW10, KANSL1, KIF11, HOOK3, MACF1, FIGN, FOLH1, AKTIP, DYNLT1, PLEKHA7, CNTLN, FYCO1, NUMA1, MON1A, CLIP1, NAPRT, ASPSCR1, NDE1, ZNF655, USP47, ZNF135, DYNC1I2, RAB6A, KIF1A, ZFYVE27,
DYNC1LI1, SSX2IP, BICD1, HPGDS, AKAP9, KIFC3, NXF1, CBLL1, RAB27A, CEP63, SPAST, KANSL3, WRAP73, CDK5RAP2, CAMSAP3, NCDN, DYNC1H1, DCTN2, SPTBN2, CAMSAP2, BUB3, CKAP2, KIFC1, KIN, KIF2A,
NDEL1, CCZ1, NIN, BICD2, TRIP11, CAMSAP1, DCTN1, MAPRE1, HOOK1, TPX2, PLK4, MYRIP, FUT3, DRC4, OSBP, RAB7A, PDE4DIP, CCZ1B, KIF15, DYNLT3, PAFAH1B1
